GO term: 5S rRNA binding
Species: Arabidopsis thaliana
Database: Gene Ontology annotations
Description: Binding to a 5S ribosomal RNA, the smallest RNA constituent of a ribosome.
Identifier: GO:0008097
Parent terms: is a rRNA binding
Aspect: molecular function
Evidence codes: IBA biological aspect of ancestor; IDA direct assay; IEA electronic annotation

Genes annotated directly (3):
- RPL5B (ribosomal protein L5 B): enables, IEA
- ATL5: enables, IDA PMID:12711688; IEA
- TFIIIA (transcription factor IIIA): enables, IDA PMID:12711688

Genes annotated directly: enables, IBA (8):
AT2G40430, EMB3105, AT2G43310, AT3G22450, AT1G14205, AT1G08845, AT3G20230, AT3G45020
